DEMETHYLNOBILETIN
Homo sapiens, Probes & Drugs

Targets (6):
- ALDH1A1 (aldehyde dehydrogenase 1 family member A1): biochemical pActivity 4.7
- CYP3A4 (cytochrome P450 family 3 subfamily A member 4): biochemical pActivity 5.0
- ELANE (elastase, neutrophil expressed): cellular pActivity 6.46
- LMNA (lamin A/C): biochemical pActivity 4.85
- MAPK1 (mitogen-activated protein kinase 1): biochemical pActivity 5.1
- MAPT (microtubule associated protein tau): biochemical pActivity 5.4
